# GOMF_PROTEIN_METHYLTRANSFERASE_ACTIVITY

Organism: Homo sapiens
Source: MSigDB 2026.2.Hs, GO molecular function

protein methyltransferase activity

Members (99):
NTMT1, LCMT1, METTL22, EZH2, PRMT3, KMT2A, KMT5A, SUV39H1, SETD4, TSLIG3B, PCMTD2, SMYD1, FBXO11, KMT2B, SETMAR, SMYD3, SIRT7, NSD1, DNMT3A, ATPSCKMT, TP53BP1, PRDM9, EHMT2, PRDM8, EEF2KMT,
NTMT2, METTL13, HEMK1, PRMT9, PRDM6, SMYD5, KMT5C, PRDM16, FBLL1, EEF1AKMT3, PRDM13, PRMT6, CAMKMT, SETD6, PRMT2, ANTKMT, SMYD4, SETDB2, METTL9, ETFBKMT, FBL, PRMT7, HEMK2, METTL21EP, EEF1AKMT1,
NDUFAF7, JARID2, CARNMT1, SETD2, EEF1AKMT2, KMT5B, PRMT8, CARM1, FAM86B2, DOT1L, METTL23, WDR5, ICMT, PRMT5, VCPKMT, FAM86B1, NSD3, SMYD2, SETD1B, KMT2D, PRMT1, SUV39H2, SETD3, EHMT1, NSD2,
METTL18, PCMTD1, MECOM, EZH1, SETBP1, PRDM7, SETD7, DCPH1, DPH5, PRDM2, KDM6B, METTL21A, KMT2C, TSLIG3A, SETD1A, SETD5, METTL21C, CSKMT, ASH1L, EEF1AKMT4, PCMT1, SETDB1, TRMT112, MGMT

Exact source: GO:0008276
